# dUTP catabolic process

Organism: Schizosaccharomyces pombe
Source: Gene Ontology annotations
Aspect: biological process
Evidence codes: IBA biological aspect of ancestor; IEA electronic annotation

The chemical reactions and pathways resulting in the breakdown of dUTP, deoxyuridine (5'-)triphosphate.

Genes annotated directly (1):
- dut1 (deoxyuridine 5'-triphosphate nucleotidohydrolase): involved in, IEA; IBA

Identifier: GO:0046081
Synonyms: dUTP breakdown; dUTP catabolism; dUTP degradation
Parent terms: is a deoxyribonucleoside triphosphate catabolic process; is a pyrimidine deoxyribonucleoside triphosphate catabolic process; is a pyrimidine deoxyribonucleotide catabolic process; is a dUTP metabolic process
